B cell apoptotic process
Bos taurus, Gene Ontology annotations

Any apoptotic process in a B cell, a lymphocyte of B lineage with the phenotype CD19-positive and capable of B cell mediated immunity.

Identifier: GO:0001783
Synonyms: apoptosis of B cells; apoptosis of B lymphocytes; apoptosis of B-cells; apoptosis of B-lymphocytes; B cell programmed cell death by apoptosis; B lymphocyte apoptosis
Parent terms: is a lymphocyte apoptotic process
Child terms with annotated genes: B cell receptor apoptotic signaling pathway (1)
Aspect: biological process
Evidence codes: IEA electronic annotation; ISS sequence or structural similarity

Genes annotated directly (2):
- BAX (BCL2 associated X, apoptosis regulator): involved in, ISS
- TNFRSF21 (TNF receptor superfamily member 21): involved in, IEA

Further genes annotated to more specific terms (1):
NFKBIZ
